Gene list: SW403
Species: Homo sapiens
Database: Harmonizome dataset COSMIC Cell Line Gene Mutation Profiles
Set type: cell line
Association: gene-cell line associations by mutation of gene in cell line
Measurement: gene mutation by data aggregation

Genes (444):
SETMAR, SIRPA, EDC4, RPS6KB2, SIGLEC10, NUMA1, EVPL, DENND10, ANKEF1, VASN, RP1, QKI, GDF11, SHROOM2, CUBN, ARVCF, SACS, MBD5, CDH13, TSC2, MIPOL1, ZNF665, PARN, COL27A1, UCHL1,
KCNN2, LRFN5, SERPING1, ABCB10, FOCAD, SPATA16, ZNF852, SPATA31D4, MFN2, KRAS, PHLDB2, CCL11, GPRASP2, PKHD1L1, CASQ1, CMYA5, PTGS2, APLP2, ABCF3, SUGP2, THSD7A, NDST2, HECTD1, MYOZ3, ZCWPW2,
PIK3C2B, DUOX1, CFAP46, CMKLR2, FREM2, EVX1, PCDHGA5, GNAO1, SLC16A7, SPEF2, CCNB3, DST, REPS2, OR51I2, XRN2, TFCP2, SUPT5H, VWA3A, NPR3, PIK3R2, BRCA2, BRCC3, SPATA31D1, RALGAPA2, PARP4,
RIMS2, DAAM2, HRNR, KCNH7, HTT, SIGLEC12, GTF2B, TAF1, SNX19, JADE3, SPTBN5, GSPT2, SYCP2, PRRC2C, FBN2, TSPYL5, TMTC4, NIPBL, TBC1D31, TMEM63C, STAC2, BPI, NXN, ATP7B, ASIP,
SH2D3C, ADAMTSL4, PTPN13, LEMD1, CDC25C, ADGRB2, PILRB, HUWE1, ADHFE1, SFXN5, EFS, TSPAN7, CNGA4, IQCN, XIRP2, SLC15A1, SH3GL2, FLNA, MROH7, CCDC30, ABCA1, CARS1, PGS1, MPP2, PAX3,
PPP1R16A, KHDRBS1, KRT26, CACNA1D, PHF8, PCDH17, BNIP2, NASP, COL4A4, CTXN1, PIK3CA, APBA1, OR4K15, AMER2, AVPR1B, OR2T8, MAN1B1, ATP1A2, TGIF1, ENOX2, OR5B17, GLT6D1, ADAT2, RAB40AL, MYT1L,
PCDH9, SEPTIN9, TMEM94, TRIM49B, MIER2, UBQLN2, BAHCC1, POLRMT, CPXM1, CBFA2T2, COL24A1, UBA7, SH3YL1, SPHKAP, CSMD2, SNAPC4, ORC1, KRT75, FIGNL1, PLA2G4D, KIF27, TACR1, COL21A1, OTOG, SNX17,
PCDH10, RTL4, TLCD5, SLC10A3, METTL13, ZNF616, OR10Z1, SOX13, SEC22A, NCR2, TNFAIP1, TCF3, KANK2, HSPA4L, PEX6, PNPLA5, LRRN2, GSN, RYR1, PRR23C, BEGAIN, ASPHD2, RBBP6, TRPC4, ZDHHC12,
HYDIN, NEXMIF, ELMO1, ZKSCAN5, GALT, LPA, PLPPR4, CREBBP, ELF1, B4GALT5, ZMIZ2, CACNA1B, DMXL1, SON, NEU2, FGD5, ITGA7, ADAMTSL1, GJB3, PDZRN3, SIPA1L2, EFHC1, CACNA1F, CTNNAL1, PPP1R9A,
PLXNA2, LOXL4, TPCN1, ATP2B4, AUTS2, KCNJ6, HNRNPU, ESCO2, ACACB, GUK1, ASB13, FLNB, SSX2IP, FMR1, MMP11, APLF, MMRN1, OFCC1, OR52I1, MGRN1, SLCO1C1, TTN, ADGRG4, MAP10, SLCO6A1,
CHD6, DNAH2, CDK17, ZSCAN5DP, TRPV5, CXCL17, RUSC2, SENP6, PPP1R18, RNF220, TRIM56, TRIML2, PITPNM2, ANKRD11, NRXN1, NAPA, AP2A2, WNK4, ICA1, DNAAF10, CADM3, CDH18, OPRL1, DIAPH3, EGR4,
DET1, PAFAH2, ADORA2A, JAKMIP2, CRIM1, TRPC5, OR6F1, SUPT6H, MTUS2, TP53, FLG, PCDHGA7, EPHX2, ANOS1, ARHGEF25, NFATC2, KLHL12, UGT3A2, PATJ, SNPH, TUBB6, PPP6R2, ANKK1, CPSF1, CRYGA,
PCDHA12, CLPB, OR8H3, ODAD3, PCDHB1, MIB2, ADGRV1, CHST6, SRP72, RSAD2, CCDC62, EPG5, SLC35G2, NUP210, TSHZ3, NUMBL, APC, MAP3K5, KAT6B, NEB, GAK, PSCA, PRPS2, CHD4, PCDHB18P,
TIAM1, VCAN, PCDH8, DOP1B, ZNF446, MASTL, DSCAM, MYCBP2, PCNX2, ASXL3, SACK1F, ASAP1, NDUFV1, CEP89, CIT, AMZ2, SPPL2C, CSH1, MON1A, SCAF8, GNL3L, PMEPA1, PIK3C2G, ATXN2L, ADGRG3,
LMX1A, LRBA, TAOK2, KIF16B, ZNF703, PTCD3, TGM3, SEMA4G, DSG2, ADGRG6, KCNA4, RETNLB, SIRT1, TTLL4, CHRNA4, MAST3, CAVIN2, CSNK1A1L, ATP2B3, PNISR, MAPK1, ASCC3, GFAP, DNAH1, ZMYM1,
CRISP3, OBSL1, BDNF, ADTRP, DMBT1, SELP, GPIHBP1, TNK2, WDFY3, PEAK1, HIC2, PHLDB1, KIF4B, PCDH12, LTBP2, CCDC66, SFXN2, PFKP, SPOCK3, ATXN7L2, OR51F2, FAT3, NAP1L3, MAP2, PMS1,
CLEC4G, MORC3, ADCY1, MRC1, SLC12A7, CCDC141, TYW1, PKD2L1, ITSN2, TTC13, ALG10B, SETD1A, SEMA3D, APOB, MAPT, LPGAT1, ZP2, GALNT12, RREB1, GPR107, CHRNG, SCRN1, GYPC, CX3CR1, PKD1L3,
FBLN1, DNAH7, PCDHB5, HSD17B4, MNDA, SLFN12, MYO1D, ASXL1, BCOR, PIGZ, OR6Y1, PRKCZ, GRM5, NUP214, FAM47C, ANKRD27, LCN1, ZC3H4, IRX3
